seed development
Arabidopsis thaliana, Gene Ontology annotations

The process whose specific outcome is the progression of the seed over time, from its formation to the mature structure. A seed is a propagating organ formed in the sexual reproductive cycle of gymnosperms and angiosperms, consisting of a protective coat enclosing an embryo and food reserves.

Identifier: GO:0048316
Parent terms: is a post-embryonic development; is a reproductive structure development; is a plant gross anatomical part developmental process; part of fruit development
Child terms with annotated genes: embryo development ending in seed dormancy (427); endosperm development (35); seed coat development (58); seed oilbody biogenesis (14); seed maturation (70); seed morphogenesis (11); mucilage extrusion from seed coat (17); seed growth (4); acquisition of seed longevity (11)
Aspect: biological process
Further genes annotated only to more specific terms: 565
Evidence codes: IBA biological aspect of ancestor; IEA electronic annotation; IEP expression pattern; IGI genetic interaction; IMP mutant phenotype

Genes annotated directly (75):
- CYCD3;3 (CYCLIN D3;3): acts upstream of or within, IGI with CYCD3;1, CYCD3;2 PMID:22412186 | involved in, IEA
- HSBP (heat shock factor binding protein): acts upstream of or within, IMP PMID:20388662 | involved in, IMP PMID:20657173
- LIG6 (DNA LIGASE 6): involved in, IMP PMID:20584150
- GRP2 (glycine rich protein 2): acts upstream of or within, IMP PMID:17123099
- AT3G58060 (Cation efflux family protein): acts upstream of or within, IEP PMID:28461400
- ALDH12A1 (aldehyde dehydrogenase 12A1): acts upstream of or within, IMP PMID:36528796
- GLE1 (nucleoporin GLE1-like protein): acts upstream of or within, IMP PMID:22898497
- OVA6 (Class II aaRS and biotin synthetases superfamily protein): acts upstream of or within, IMP PMID:16517761
- TT8 (basic helix-loop-helix (bHLH) DNA-binding superfamily protein): acts upstream of or within, IMP PMID:24722549
- MLH1 (MUTL-homologue 1): acts upstream of or within, IMP PMID:17559505
- AT3G17520 (Late embryogenesis abundant protein (LEA) family protein): acts upstream of or within, IMP PMID:32519347
- CFM3A (CRM family member 3A): acts upstream of or within, IGI with CFM3B PMID:18799595
- NF-YA1 (nuclear factor Y, subunit A1): acts upstream of or within, IMP PMID:22933713
- CYCD3;2 (CYCLIN D3;2): acts upstream of or within, IGI with CYCD3;3, CYCD3;1 PMID:22412186 | involved in, IEA
- ABCA9 (ABC2 homolog 11): involved in, IMP PMID:23269834
- TOE3 (target of early activation tagged (EAT) 3): involved in, IBA
- UMAMIT14 (nodulin MtN21 /EamA-like transporter family protein): acts upstream of or within, IMP PMID:26628011
- AP2 (Integrase-type DNA-binding superfamily protein): acts upstream of or within, IMP PMID:15708974; IMP PMID:15708976 | involved in, IBA
- COBL2 (COBRA-like protein 2 precursor): acts upstream of or within, IMP PMID:25583925
- GRI (Stigma-specific Stig1 family protein): acts upstream of or within, IMP PMID:19279211
- GEA6 (Stress induced protein): acts upstream of or within, IMP PMID:16361514
- TAF13 (TBP-associated factor 13): acts upstream of or within, IMP PMID:23506837
- BZR1 (Brassinosteroid signaling positive regulator (BZR1) family protein): acts upstream of or within, IMP PMID:22914576
- CYP78A6 (cytochrome P450, family 78, subfamily A, polypeptide 6): acts upstream of or within, IGI with DA1 PMID:22251317; IMP PMID:22251317
- ER-ANT1 (endoplasmic reticulum-adenine nucleotide transporter 1): acts upstream of or within, IMP PMID:18296626
- GLY3 (glyoxalase II 3): acts upstream of or within, IMP PMID:22786886
- AT5G52610 (F-box and associated interaction domains-containing protein): acts upstream of or within, IGI with IKU2 PMID:38599515
- SPO11-2 (sporulation 11-2): acts upstream of or within, IMP PMID:17018031
- WYR (inner centromere protein, ARK-binding region protein): acts upstream of or within, IMP PMID:21752930
- MSI1 (Transducin/WD40 repeat-like superfamily protein): acts upstream of or within, IMP PMID:17172356
- RGTB1 (RAB geranylgeranyl transferase beta subunit 1): acts upstream of or within, IMP PMID:32939545
- GAPC1 (glyceraldehyde-3-phosphate dehydrogenase C subunit 1): acts upstream of or within, IMP PMID:18820081
- YSL1 (YELLOW STRIPE like 1): acts upstream of or within, IGI with YSL3 PMID:20625001 | involved in, IBA
- UGT76C2 (UDP-glucosyl transferase 76C2): acts upstream of or within, IMP PMID:22051886
- PKP-BETA1 (plastidic pyruvate kinase beta subunit 1): acts upstream of or within, IMP PMID:17892448
- LEA4-5 (Late Embryogenesis Abundant 4-5): acts upstream of or within, IMP PMID:20668063
- DRL1: acts upstream of or within, IMP PMID:19054337
- USPL1 (unknown seed protein like 1): acts upstream of or within, IMP PMID:19639386 | involved in, IBA
- CFM3B (CRM family member 3B): acts upstream of or within, IGI with CFM3A PMID:18799595 | involved in, IMP PMID:18799595
- AT1G64625 (Serine/threonine-protein kinase WNK (With No Lysine)-like protein): acts upstream of or within, IMP PMID:26382719
- AT5G16460 (Putative adipose-regulatory protein (Seipin)): acts upstream of or within, IMP PMID:26362606
- AT3G63480 (ATP binding microtubule motor family protein): involved in, IMP PMID:25330379
- NF-YA5 (nuclear factor Y, subunit A5): acts upstream of or within, IMP PMID:22933713
- SUC5 (Major facilitator superfamily protein): acts upstream of or within, IMP PMID:16146522 | involved in, IMP PMID:23031218
- CYCD3;1 (CYCLIN D3;1): acts upstream of or within, IGI with CYCD3;3, CYCD3;2 PMID:22412186 | involved in, IEA
- RHS13 (root hair specific 13): involved in, IMP PMID:28138059; IMP PMID:30673938
- RST1 (ARM repeat superfamily protein): involved in, IMP PMID:16183838
- ABI5 (Basic-leucine zipper (bZIP) transcription factor family protein): acts upstream of or within, IMP PMID:10760247
- TSM1 (S-adenosyl-L-methionine-dependent methyltransferases superfamily protein): acts upstream of or within, IMP PMID:18557837
- ABI4 (Integrase-type DNA-binding superfamily protein): acts upstream of or within, IMP PMID:9634591
- NF-YA9 (nuclear factor Y, subunit A9): acts upstream of or within, IMP PMID:22933713
- FBL17 (RNI-like superfamily protein): acts upstream of or within, IMP PMID:19277118
- NF-YA6 (nuclear factor Y, subunit A6): acts upstream of or within, IMP PMID:22933713
- UMAMIT11 (nodulin MtN21 /EamA-like transporter family protein): acts upstream of or within, IMP PMID:26628011
- NRT1.6 (nitrate transporter 1.6): acts upstream of or within, IMP PMID:19050168
- AT1G19160 (F-box family protein): acts upstream of or within, IGI with IKU2 PMID:38599515
- PMS1 (DNA mismatch repair protein): acts upstream of or within, IMP PMID:19115045
- PDIL1-1 (PDI-like 1-1): acts upstream of or within, IMP PMID:18676877
- ACBP1 (acyl-CoA binding protein 1): acts upstream of or within, IGI with SMO1-1 PMID:28500265
- LEA18 (Late embryogenesis abundant protein, group 1 protein): acts upstream of or within, IMP PMID:20668063
- UMAMIT28 (nodulin MtN21 /EamA-like transporter family protein): acts upstream of or within, IMP PMID:26628011
- HOT5 (GroES-like zinc-binding dehydrogenase family protein): acts upstream of or within, IMP PMID:18326829
- CYP78A9 (cytochrome p450 78a9): involved in, IGI PMID:11006330
- AtLEA4-1 (Late embryogenesis abundant protein, group 1 protein): acts upstream of or within, IMP PMID:20668063
- TT16 (K-box region and MADS-box transcription factor family protein): acts upstream of or within, IMP PMID:16925602; IGI with STK PMID:22176531
- YSL2 (YELLOW STRIPE like 2): involved in, IBA
- BLI (BLISTER): acts upstream of or within, IMP PMID:20647345
- UMAMIT29 (nodulin MtN21 /EamA-like transporter family protein): acts upstream of or within, IMP PMID:26628011
- AT1G50650 (Stigma-specific Stig1 family protein): acts upstream of or within, IMP PMID:28696222
- SGT (UDP-Glycosyltransferase superfamily protein): acts upstream of or within, IMP PMID:19641030 | involved in, IEA
- STK (K-box region and MADS-box transcription factor family protein): acts upstream of or within, IGI with TT16 PMID:22176531
- EDE1 (ENDOSPERM DEFECTIVE protein (DUF566)): acts upstream of or within, IMP PMID:19151224
- CYL1 (alpha-N-acetylglucosaminidase family / NAGLU family): acts upstream of or within, IMP PMID:18782908
- UBP26 (ubiquitin-specific protease 26): acts upstream of or within, IMP PMID:18723879
- YSL3 (YELLOW STRIPE like 3): acts upstream of or within, IGI with YSL1 PMID:20625001 | involved in, IBA

Genes annotated directly: involved in, IEA (5):
- NAC025 (NAC domain containing protein 25)
- NAC047 (NAC domain containing protein 47)
- NAC2 (NAC domain containing protein 2)
- NAM (NAC (No Apical Meristem) domain transcriptional regulator superfamily protein)
- UGT80B1 (UDP-Glycosyltransferase superfamily protein)
